Trazodone
Homo sapiens, Harmonizome dataset DrugBank Drug Targets

An N-arylpiperazine in which one nitrogen is substituted by a 3-chlorophenyl group, while the other is substituted by a 3-(3-oxo[1,2,4]triazolo[4,3-a]pyridin-2(3H)-yl)propyl group. (Chemical Entities of Biological Interest Ontology, CHEBI_9654)

Link: http://www.drugbank.ca/drugs/DB00656
Set type: drug
Association: protein-drug associations by manual literature curation
Measurement: association by literature curation

Genes (11):
CYP3A7, CYP3A5, HRH1, SLC6A4, HTR2C, ADRA1A, ABCB1, HTR2A, ORM1, ADRA2A, HTR1A
